Organism: Xenopus tropicalis
Source: Alliance of Genome Resources disease annotations (part 1 of 2)
Further genes annotated only to more specific terms: 402
Evidence codes: IEA electronic annotation

Associated genes (636):
- aacs: implicated via orthology, IEA based on Aacs (Rno)
- aanat: marker via orthology, IEA based on Aanat (Rno)
- abat: implicated via orthology, IEA based on Abat (Rno)
- abcc2: marker via orthology, IEA based on Abcc2 (Rno)
- abcc3: marker via orthology, IEA based on Abcc3 (Rno)
- abcc9: marker via orthology, IEA based on Abcc9 (Rno)
- abcg2: marker via orthology, IEA based on Abcg2 (Rno)
- abcg5: marker via orthology, IEA based on Abcg5 (Rno)
- abcg8: marker via orthology, IEA based on Abcg8 (Rno)
- acaa1: marker via orthology, IEA based on Acaa1a (Rno)
- ace: marker via orthology, IEA based on Ace (Rno)
- ace2: marker via orthology, IEA based on Ace2 (Rno)
- ache: marker via orthology, IEA based on Ache (Rno)
- acot2: marker via orthology, IEA based on Acot2 (Rno)
- acp1: implicated via orthology, IEA based on ACP1 (Hsa)
- acp5: marker via orthology, IEA based on Acp5 (Rno)
- acsl3: marker via orthology, IEA based on Acsl3 (Rno)
- acsl6: marker via orthology, IEA based on Acsl6 (Rno)
- ada: marker via orthology, IEA based on Ada (Rno)
- ada.2: marker via orthology, IEA based on Ada (Rno)
- adcyap1: marker via orthology, IEA based on Adcyap1 (Rno)
- adipoq: marker via orthology, IEA based on Adipoq (Rno)
- adipor2: implicated via orthology, IEA based on Adipor2 (Rno)
- adk: marker via orthology, IEA based on Adk (Rno)
- adm: marker via orthology, IEA based on Adm (Rno)
- adora1 (adenosine A1 receptor): implicated via orthology, IEA based on Adora1 (Rno)
- adora2a: marker via orthology, IEA based on Adora2a (Rno)
- adra1a: marker via orthology, IEA based on Adra1a (Rno)
- adrb1: marker via orthology, IEA based on Adrb1 (Rno)
- adsl: marker via orthology, IEA based on Adsl (Rno)
- adss1: marker via orthology, IEA based on Adss1 (Rno)
- agtr2: marker via orthology, IEA based on Agtr2 (Rno)
- akr1b1: marker via orthology, IEA based on Akr1b1 (Rno)
- akt1: marker via orthology, IEA based on Akt1 (Rno)
- alad: implicated via orthology, IEA based on Alad (Rno) | marker via orthology, IEA based on ALAD (Hsa), Alad (Rno)
- alas1: marker via orthology, IEA based on Alas1 (Rno)
- aldob: marker via orthology, IEA based on Aldob (Rno)
- angpt1: marker via orthology, IEA based on Angpt1 (Rno)
- anxa1 (annexin A1 gene 1): marker via orthology, IEA based on Anxa1 (Rno)
- anxa1.3: marker via orthology, IEA based on Anxa1 (Rno)
- anxa2: marker via orthology, IEA based on Anxa2 (Rno)
- aoc1: marker via orthology, IEA based on Aoc1 (Rno)
- aoc2 (amine oxidase, copper containing 2): implicated via orthology, IEA based on Aoc3 (Rno)
- aoc3: implicated via orthology, IEA based on Aoc3 (Rno)
- apcs.2: implicated via orthology, IEA based on Crp (Rno)
- apcs.3: implicated via orthology, IEA based on Crp (Rno)
- apoa1: implicated via orthology, IEA based on Apoa1 (Rno)
- apob: marker via orthology, IEA based on APOB (Hsa), Apob (Rno)
- apoe: implicated via orthology, IEA based on APOE (Hsa) | marker via orthology, IEA based on Apoe (Rno)
- apoh: marker via orthology, IEA based on APOH (Hsa)
- aprt: marker via orthology, IEA based on Aprt (Rno)
- aqp1: marker via orthology, IEA based on Aqp1 (Rno)
- aqp2 (aquaporin 2): marker via orthology, IEA based on Aqp2 (Rno)
- aqp2l: marker via orthology, IEA based on Aqp2 (Rno)
- aqp4: marker via orthology, IEA based on Aqp4 (Rno)
- ar: marker via orthology, IEA based on Ar (Rno)
- arg1: marker via orthology, IEA based on Arg1 (Rno)
- arg2: marker via orthology, IEA based on Arg2 (Rno)
- arpc3: marker via orthology, IEA based on ARPC3 (Hsa)
- ass1: marker via orthology, IEA based on Ass1 (Rno)
- atg7: marker via orthology, IEA based on Atg7 (Rno)
- atp2a1: marker via orthology, IEA based on Atp2a1 (Rno)
- atp2a2: marker via orthology, IEA based on Atp2a2 (Rno)
- atp2a3: marker via orthology, IEA based on Atp2a3 (Rno)
- atp4b: marker via orthology, IEA based on Atp4b (Rno)
- atp5f1a: marker via orthology, IEA based on Atp5f1a (Rno)
- atp5f1b: marker via orthology, IEA based on Atp5f1b (Rno)
- atp5pd: marker via orthology, IEA based on Atp5pd (Rno)
- atp5pf: marker via orthology, IEA based on Atp5pf (Rno)
- azgp1 (provisional): implicated via orthology, IEA based on HFE (Hsa)
- bad: implicated via orthology, IEA based on Bad (Rno)
- bax: marker via orthology, IEA based on Bax (Rno)
- bche: implicated via orthology, IEA based on Bche (Rno)
- bckdha: marker via orthology, IEA based on Bckdha (Rno)
- bckdhb: marker via orthology, IEA based on Bckdhb (Rno)
- bcl2: marker via orthology, IEA based on Bcl2 (Rno)
- bcl2l1: implicated via orthology, IEA based on Bcl2l1 (Rno)
- bdh1a: marker via orthology, IEA based on Bdh1 (Rno)
- bdkrb2: marker via orthology, IEA based on Bdkrb2 (Rno)
- bdnf: marker via orthology, IEA based on Bdnf (Rno)
- becn1: marker via orthology, IEA based on Becn1 (Rno)
- bglap: marker via orthology, IEA based on Bglap (Rno)
- bmal1: implicated via orthology, IEA based on Bmal1 (Mmu) | marker via orthology, IEA based on Bmal1 (Rno)
- bmp5: implicated via orthology, IEA based on gbb (Dme)
- bmp6: implicated via orthology, IEA based on gbb (Dme)
- bmp7: implicated via orthology, IEA based on gbb (Dme)
- bmp7.2: implicated via orthology, IEA based on gbb (Dme)
- bmp8 (bone morphogenetic protein 8 (osteogenic protein 2)): implicated via orthology, IEA based on gbb (Dme)
- bmpr2: marker via orthology, IEA based on Bmpr2 (Rno)
- btc (betacellulin): implicated via orthology, IEA based on BTC (Hsa)
- cacng4: marker via orthology, IEA based on Cacng4 (Rno)
- cad: marker via orthology, IEA based on Cad (Rno)
- calcb: marker via orthology, IEA based on Calca (Rno)
- cald1: marker via orthology, IEA based on Cald1 (Rno)
- capn10: marker via orthology, IEA based on Capn10 (Rno)
- carhsp1: marker via orthology, IEA based on Carhsp1 (Rno)
- casp1: marker via orthology, IEA based on Casp1 (Rno)
- casp10: marker via orthology, IEA based on Casp8 (Rno)
- casp3.2: marker via orthology, IEA based on Casp3 (Rno)
- casp6: implicated via orthology, IEA based on Casp6 (Rno)
- casp8: marker via orthology, IEA based on Casp8 (Rno)
- casp9: marker via orthology, IEA based on Casp9 (Rno)
- casq1: marker via orthology, IEA based on Casq1 (Rno)
- casr: marker via orthology, IEA based on Casr (Rno)
- cat: marker via orthology, IEA based on Cat (Rno)
- cat.2: marker via orthology, IEA based on Cat (Rno)
- cat.3: marker via orthology, IEA based on Cat (Rno)
- cav1: marker via orthology, IEA based on Cav1 (Rno)
- cbr1.2: marker via orthology, IEA based on Cbr1 (Rno)
- cbs: marker via orthology, IEA based on Cbs (Rno)
- cck: implicated via orthology, IEA based on Cck (Rno)
- cckbr: marker via orthology, IEA based on Cckbr (Rno)
- ccl5: marker via orthology, IEA based on CCL5 (Hsa)
- ccn2: marker via orthology, IEA based on Ccn2 (Rno)
- ccna2: marker via orthology, IEA based on Ccna2 (Rno)
- ccnb1.2: marker via orthology, IEA based on Ccnb1 (Rno)
- ccnt1: marker via orthology, IEA based on Ccnt1 (Rno)
- ccr2: marker via orthology, IEA based on Ccr5 (Rno)
- cd36: marker via orthology, IEA based on Cd36 (Rno)
- cd36l: marker via orthology, IEA based on Cd36 (Rno)
- cd40lg: marker via orthology, IEA based on CD40LG (Hsa), Cd40lg (Rno)
- cdh1: marker via orthology, IEA based on CDH1 (Hsa)
- cdh3: marker via orthology, IEA based on CDH1 (Hsa)
- cdk9: marker via orthology, IEA based on Cdk9 (Rno)
- cdkal1: implicated via orthology, IEA based on CDKAL1 (Hsa)
- cdkn1a: marker via orthology, IEA based on Cdkn1a (Rno)
- cel.2: marker via orthology, IEA based on Cel (Rno)
- cfd: marker via orthology, IEA based on Cfd (Rno)
- cftr: implicated via orthology, IEA based on cftr (Dre)
- chat: marker via orthology, IEA based on Chat (Rno)
- clock: implicated via orthology, IEA based on Clock (Mmu)
- clps: marker via orthology, IEA based on Clps (Rno)
- clu: marker via orthology, IEA based on Clu (Rno)
- cnr1: marker via orthology, IEA based on Cnr1 (Rno)
- comt: implicated via orthology, IEA based on Comt (Rno)
- comt.2: implicated via orthology, IEA based on Comt (Rno)
- cp: marker via orthology, IEA based on Cp (Rno)
- cpb2: marker via orthology, IEA based on CPB2 (Hsa)
- cps1: marker via orthology, IEA based on Cps1 (Rno)
- crh: marker via orthology, IEA based on Crh (Rno)
- crh.2: marker via orthology, IEA based on Crh (Rno)
- crp.1: implicated via orthology, IEA based on Crp (Rno)
- crp.2: implicated via orthology, IEA based on Crp (Rno)
- crtc2: implicated via orthology, IEA based on Crtc2 (Rno)
- cs: marker via orthology, IEA based on Cs (Rno)
- csf1r: marker via orthology, IEA based on Csf1r (Rno) | implicated via orthology, IEA based on CSF1R (Hsa)
- ctsb: implicated via orthology, IEA based on CTSB (Hsa) | marker via orthology, IEA based on Ctsb (Rno)
- ctsc: marker via orthology, IEA based on Ctsc (Rno)
- ctsg: marker via orthology, IEA based on Cma1 (Rno)
- ctsl: marker via orthology, IEA based on Ctsl (Rno)
- cxcl12: marker via orthology, IEA based on Cxcl12 (Rno)
- cyba: marker via orthology, IEA based on Cyba (Rno)
- cybb: marker via orthology, IEA based on Cybb (Rno)
- cyp11a1: marker via orthology, IEA based on Cyp11a1 (Rno)
- cyp11b1: marker via orthology, IEA based on Cyp11b2 (Rno) | implicated via orthology, IEA based on CYP11B2 (Hsa)
- cyp19a1: marker via orthology, IEA based on Cyp19a1 (Rno)
- cyp1a1 (cytochrome P450 family 1 subfamily A member 1): implicated via orthology, IEA based on CYP1A1 (Hsa), Cyp1a1 (Rno)
- cyp26b1: marker via orthology, IEA based on Cyp26b1 (Rno)
- cyp27b1: implicated via orthology, IEA based on Cyp27b1 (Rno)
- cyp2a6.10: marker via orthology, IEA based on Cyp2b1 (Rno)
- cyp2a6.2: marker via orthology, IEA based on Cyp2b1 (Rno)
- cyp2a6.3: marker via orthology, IEA based on Cyp2b1 (Rno)
- cyp2a6.5: marker via orthology, IEA based on Cyp2b1 (Rno)
- cyp2a6.7: marker via orthology, IEA based on Cyp2b1 (Rno)
- cyp2a6.8: marker via orthology, IEA based on Cyp2b1 (Rno)
- cyp2a6.9: marker via orthology, IEA based on Cyp2b1 (Rno)
- cyp51a1: marker via orthology, IEA based on Cyp51 (Rno)
- dbh: marker via orthology, IEA based on Dbh (Rno)
- dcn: marker via orthology, IEA based on Dcn (Rno)
- dhodh: marker via orthology, IEA based on Dhodh (Rno)
- dll4: marker via orthology, IEA based on Dll4 (Rno)
- dnajc27: marker via orthology, IEA based on Adcy3 (Rno)
- dnajc3: implicated via orthology, IEA based on DNAJC3 (Hsa)
- drd1: marker via orthology, IEA based on Drd1 (Rno)
- drd2: marker via orthology, IEA based on Drd2 (Rno)
- dusp1: marker via orthology, IEA based on Dusp1 (Rno)
- ece1: marker via orthology, IEA based on Ece1 (Rno)
- edn1: implicated via orthology, IEA based on Edn1 (Rno)
- ednra: implicated via orthology, IEA based on Ednra (Rno)
- eef2: marker via orthology, IEA based on Eef2 (Rno)
- eef2.2: marker via orthology, IEA based on Eef2 (Rno)
- egfr: marker via orthology, IEA based on EGFR (Hsa) | implicated via orthology, IEA based on Egfr (Rno)
- eln1: marker via orthology, IEA based on Eln (Rno)
- enpp1: implicated via orthology, IEA based on ENPP1 (Hsa)
- enpp2: marker via orthology, IEA based on Enpp2 (Rno)
- entpd1: marker via orthology, IEA based on Entpd1 (Rno)
- ep300: implicated via orthology, IEA based on Ep300 (Rno)
- epo: marker via orthology, IEA based on Epo (Rno)
- epor (erythropoietin receptor): marker via orthology, IEA based on Epor (Rno)
- epx: marker via orthology, IEA based on Mpo (Rno)
- ercc1: marker via orthology, IEA based on Ercc1 (Rno)
- ercc4: marker via orthology, IEA based on Ercc4 (Rno)
- esr1: marker via orthology, IEA based on Esr1 (Rno)
- ets1: marker via orthology, IEA based on Ets1 (Rno)
- ezh2: marker via orthology, IEA based on Ezh2 (Rno)
- f11r: marker via orthology, IEA based on F11r (Rno)
- f3: marker via orthology, IEA based on F3 (Hsa)
- f7: implicated via orthology, IEA based on F7 (Rno) | marker via orthology, IEA based on F7 (Hsa), F7 (Rno)
- fabp2 (fatty acid binding protein 2): marker via orthology, IEA based on Fabp2 (Rno)
- fabp3: marker via orthology, IEA based on Fabp3 (Rno)
- fabp4: marker via orthology, IEA based on Fabp4 (Rno)
- fabp5: marker via orthology, IEA based on Fabp4 (Rno)
- fads1: marker via orthology, IEA based on Fads1 (Rno)
- fas: marker via orthology, IEA based on Fas (Rno)
- faslg: marker via orthology, IEA based on Faslg (Rno)
- fbn1: marker via orthology, IEA based on Fbn1 (Rno)
- fcgbp: marker via orthology, IEA based on Fcgbpl1 (Rno)
- fcgbpl1: marker via orthology, IEA based on Fcgbpl1 (Rno)
- fga: marker via orthology, IEA based on Fga (Rno)
- fgf2: marker via orthology, IEA based on Fgf2 (Rno)
- flt1: marker via orthology, IEA based on Flt1 (Rno)
- fn1: marker via orthology, IEA based on FN1 (Hsa), Fn1 (Rno)
- foxa2: marker via orthology, IEA based on Foxa2 (Rno)
- foxa4: marker via orthology, IEA based on Foxa3 (Rno)
- foxo1: implicated via orthology, IEA based on daf-16 (Cel)
- foxo3: marker via orthology, IEA based on Foxo3 (Rno) | implicated via orthology, IEA based on daf-16 (Cel)
- foxo4: implicated via orthology, IEA based on daf-16 (Cel)
- foxp3: marker via orthology, IEA based on Foxp3 (Rno)
- fuca1: marker via orthology, IEA based on FUCA1 (Hsa)
- furin (furin, paired basic amino acid cleaving enzyme): marker via orthology, IEA based on Furin (Rno)
- g6pc1: marker via orthology, IEA based on G6pc1 (Rno)
- g6pc1.2: marker via orthology, IEA based on G6pc1 (Rno)
- g6pc1.3: marker via orthology, IEA based on G6pc1 (Rno)
- g6pd: implicated via orthology, IEA based on G6PD (Hsa) | marker via orthology, IEA based on G6pd (Rno)
- gabbr1: marker via orthology, IEA based on Gabbr1 (Rno)
- gad1: implicated via orthology, IEA based on Gad1 (Rno)
- gal.2: marker via orthology, IEA based on Gal (Rno)
- gapdh: marker via orthology, IEA based on Gapdh (Rno)
- gata4: marker via orthology, IEA based on Gata4 (Rno)
- gc: marker via orthology, IEA based on GC (Hsa), Gc (Rno)
- gcg (glucagon): marker via orthology, IEA based on Gcg (Rno)
- gch1: marker via orthology, IEA based on Gch1 (Rno)
- gck: implicated via orthology, IEA based on GCK (Hsa), Gck (Rno)
- gcnt1: implicated via orthology, IEA based on Gcnt1 (Rno)
- gfpt1: marker via orthology, IEA based on Gfpt1 (Rno)
- ggt1 (gamma-glutamyltransferase 1): marker via orthology, IEA based on GGT1 (Hsa), Ggt1 (Rno)
- gh2: marker via orthology, IEA based on GH1 (Hsa), Gh1 (Rno) | implicated via orthology, IEA based on Gh1 (Rno)
- ghr: marker via orthology, IEA based on Ghr (Rno)
- ghrh: implicated via orthology, IEA based on Ghrh (Rno)
- ghrl: marker via orthology, IEA based on Ghrl (Rno); IEA based on GHRL (Hsa)
- ghsr: marker via orthology, IEA based on Ghsr (Rno)
- gip: marker via orthology, IEA based on Gip (Rno)
- gipr: marker via orthology, IEA based on Gipr (Rno) | implicated via orthology, IEA based on GIPR (Hsa)
- gja1: implicated via orthology, IEA based on Gja1 (Rno)
- gja5: implicated via orthology, IEA based on Gja5 (Rno)
- gjb2: marker via orthology, IEA based on Gjb2 (Rno), Gjb6 (Rno)
- gjd3: marker via orthology, IEA based on Gjd3 (Rno)
- glcci1: marker via orthology, IEA based on Glcci1 (Rno)
- glo1: implicated via orthology, IEA based on GLO1 (Hsa)
- glp1r: implicated via orthology, IEA based on Glp1r (Rno)
- glrx: marker via orthology, IEA based on Glrx (Rno)
- gmps: marker via orthology, IEA based on Gmps (Rno)
- gnat1: marker via orthology, IEA based on Gnat1 (Rno)
- gnb3: implicated via orthology, IEA based on GNB3 (Hsa)
- gnmt: marker via orthology, IEA based on Gnmt (Rno)
- gpr22: marker via orthology, IEA based on Gpr22 (Rno)
- gpx1: marker via orthology, IEA based on Gpx1 (Rno)
- gpx3: marker via orthology, IEA based on Gpx3 (Rno)
- grin1: marker via orthology, IEA based on Grin1 (Rno)
- grin2b (glutamate receptor, ionotropic, N-methyl D-aspartate 2B): marker via orthology, IEA based on Grin2b (Rno)
- grk1: marker via orthology, IEA based on Grk1 (Rno)
- gsk3a: marker via orthology, IEA based on Gsk3a (Rno)
- gsr: marker via orthology, IEA based on GSR (Hsa), Gsr (Rno)
- gsta4 (glutathione S-transferase alpha 4): marker via orthology, IEA based on Gsta4 (Rno)
- gstm1: implicated via orthology, IEA based on GSTM1 (Hsa)
- gstt1: implicated via orthology, IEA based on GSTT1 (Hsa)
- guk1: marker via orthology, IEA based on Guk1 (Rno)
- h6pd: implicated via orthology, IEA based on H6pd (Rno)
- hadh: marker via orthology, IEA based on Hadh (Rno)
- hbe1: implicated via orthology, IEA based on HBB (Hsa)
- hbe1.2: marker via orthology, IEA based on Hbb-bt (Rno) | implicated via orthology, IEA based on Hbb-b1 (Rno); IEA based on HBB (Hsa)
- hbg2: marker via orthology, IEA based on Hbb-bt (Rno) | implicated via orthology, IEA based on Hbb-b1 (Rno); IEA based on HBB (Hsa)
- hcn1: marker via orthology, IEA based on Hcn1 (Rno)
- hcn2: marker via orthology, IEA based on Hcn2 (Rno)
- hcn4: marker via orthology, IEA based on Hcn3 (Rno)
- hdac1: marker via orthology, IEA based on Hdac1 (Rno)
- hdac2: marker via orthology, IEA based on Hdac2 (Rno)
- hdac4: marker via orthology, IEA based on Hdac4 (Rno)
- hes5 (hes family bHLH transcription factor 5 gene 1): marker via orthology, IEA based on Hes5 (Rno)
- hes5.4: marker via orthology, IEA based on Hes5 (Rno)
- hey1: marker via orthology, IEA based on Hey1 (Rno)
- hgf: marker via orthology, IEA based on HGF (Hsa), Hgf (Rno)
- hif1a: marker via orthology, IEA based on Hif1a (Rno)
- hmbs: marker via orthology, IEA based on Hmbs (Rno)
- hmgb1: marker via orthology, IEA based on Hmgb1 (Rno)
- hmgcl: marker via orthology, IEA based on Hmgcl (Rno)
- hmgcr: implicated via orthology, IEA based on HMGCR (Hsa), Hmgcr (Rno)
- hmox1: marker via orthology, IEA based on Hmox1 (Rno)
- hnf4a: marker via orthology, IEA based on Hnf4a (Rno)
- hnrnpa2b1 (heterogeneous nuclear ribonucleoprotein A2/B1): marker via orthology, IEA based on Hnrnpa2b1 (Rno)
- hnrnpk: implicated via orthology, IEA based on Hnrnpk (Rno)
- hprt1: marker via orthology, IEA based on Hprt1 (Rno)
- hras: marker via orthology, IEA based on Hras (Rno)
- hsp90aa1: marker via orthology, IEA based on Hsp90aa1 (Rno)
- hspd1: marker via orthology, IEA based on Hspd1 (Rno)
- hspg2: marker via orthology, IEA based on Hspg2 (Rno)
- htr2a: marker via orthology, IEA based on Htr2a (Rno)
- htra1: marker via orthology, IEA based on HTRA1 (Hsa)
- htra4: marker via orthology, IEA based on HTRA1 (Hsa)
- ica1: implicated via orthology, IEA based on Ica1 (Rno)
- ide: marker via orthology, IEA based on Ide (Rno)
- ifnar1: implicated via orthology, IEA based on Ifnar1 (Rno)
- ifng: marker via orthology, IEA based on Ifng (Rno)
- igf1: marker via orthology, IEA based on IGF1 (Hsa), Igf1 (Rno)
- igf1r (insulin like growth factor 1 receptor): marker via orthology, IEA based on IGF1R (Hsa), Igf1r (Rno) | implicated via orthology, IEA based on InR (Dme), daf-2 (Cel)
- igf2: marker via orthology, IEA based on Igf2 (Rno) | implicated via orthology, IEA based on IGF2 (Hsa)
- igfbp1: marker via orthology, IEA based on Igfbp1 (Rno)
- igfbp2: marker via orthology, IEA based on Igfbp2 (Rno)
- igfbp4: marker via orthology, IEA based on Igfbp4 (Rno)
- igfbp5: marker via orthology, IEA based on Igfbp5 (Rno)
- ikbkb: implicated via orthology, IEA based on Ikbkb (Rno)
- il10: marker via orthology, IEA based on IL10 (Hsa), Il10 (Rno)
- il1b: marker via orthology, IEA based on Il1b (Rno)
- il6: implicated via orthology, IEA based on IL6 (Hsa); IEA based on IL6 (Hsa), Il6 (Rno)
- ins: implicated via orthology, IEA based on INS (Hsa)
- insig2: marker via orthology, IEA based on Insig2 (Rno)
- insr: implicated via orthology, IEA based on INSR (Hsa), InR (Dme), Insr (Rno), daf-2 (Cel) | marker via orthology, IEA based on Insr (Rno)
- insrr (insulin receptor related receptor): implicated via orthology, IEA based on InR (Dme), daf-2 (Cel)
- irs1: marker via orthology, IEA based on Irs1 (Rno)
- irs2: marker via orthology, IEA based on Irs2 (Rno)
- itga2: implicated via orthology, IEA based on ITGA2 (Hsa)
- itga3 (integrin subunit alpha 3): marker via orthology, IEA based on Itga3 (Rno)
- itgb1: marker via orthology, IEA based on Itgb1 (Rno)
- itgb3: marker via orthology, IEA based on Itgb3 (Rno)

Disease: diabetes mellitus
A glucose metabolism disease that is characterized by chronic hyperglycaemia with disturbances of carbohydrate, fat and protein metabolism resulting from defects in insulin secretion, insulin action, or both.
Identifier: DOID:9351
Synonyms: diabetes
Parent terms: is a endocrine system disease; is a glucose metabolism disease
Child terms with annotated genes: Donohue syndrome (1); maturity-onset diabetes of the young (19); microcephaly, epilepsy, and diabetes syndrome (2); thiamine-responsive megaloblastic anemia syndrome (5); pancreatic hypoplasia-diabetes-congenital heart disease syndrome (1); Woodhouse-Sakati syndrome (1); gestational diabetes (55); prediabetes syndrome (16); neonatal diabetes mellitus (14); Diabetes Complications (244); type 2 diabetes mellitus (561); type 1 diabetes mellitus (182)
